Set: gabre
Species: Homo sapiens
Database: Harmonizome dataset GeneRIF Biological Term Annotations
Description: gamma-aminobutyric acid (GABA) A receptor, epsilon. The product of this gene belongs to the ligand-gated ionic channel (TC 1.A.9) family. It encodes the gamma-aminobutyric acid (GABA) A receptor which is a multisubunit chloride channel that mediates the fastest inhibitory synaptic transmission in the central nervous system. This gene encodes an epsilon subunit. It is mapped to chromosome Xq28 in a cluster comprised of genes encoding alpha 3, beta 4 and theta subunits of the same receptor. Alternatively spliced transcript variants have been identified, but only one is thought to encode a protein. [provided by RefSeq, Oct 2008] (NCBI Entrez Gene Database, 2564)
Set type: biological term
Association: gene-biological term associations from literature-supported statements describing functions of genes
Measurement: association by literature curation

Genes (5):
GABRA4 GABRE GABRQ MIR224 MIR452
